# maintenance of protein localization at cell tip

Organism: Gallus gallus
Source: Gene Ontology annotations
Aspect: biological process
Evidence codes: IEA electronic annotation

Any process in which localization of a protein is maintained at the cell tip.

Genes annotated directly (1):
- PKP2 (plakophilin 2): involved in, IEA

Identifier: GO:0099017
Synonyms: maintenance of protein location at cell tip
Parent terms: is a maintenance of protein location in cell
